Organism: Caenorhabditis elegans
Source: Alliance of Genome Resources disease annotations
Evidence codes: IEA electronic annotation

Associated genes (1):
- itr-1 (Inositol 1,4,5-trisphosphate receptor itr-1): implicated via orthology, IEA based on ITPR1 (Hsa)

Disease: Gillespie syndrome
A syndrome characterized by iris hypoplasia, congenital hypotonia, cerebellar hypoplasia, variably cognitive impairment, and ataxia that has material basis in heterozygous, homozygous, or compound heterozygous mutation in the ITPR1 gene on chromosome 3p26.1.
Identifier: DOID:0111578
Synonyms: aniridia, cerebellar ataxia, and mental deficiency; aniridia, cerebellar ataxia, and mental retardation; aniridia-cerebellar ataxia-intellectual disability syndrome; aniridia, cerebellar ataxia, mental deficiency; GLSP; partial aniridia-cerebellar ataxia-mental retardation
Parent terms: is a autosomal genetic disease; is a cerebellar ataxia; is a intellectual disability; is a aniridia; is a syndrome
